microRNA set: Slc52a2
Species: Mus musculus
Database: miEAA, miRTarBase mature

microRNAs (3):
- mmu-miR-3076-3p
- mmu-miR-5113
- mmu-miR-338-3p
